Organism: Homo sapiens
Source: Enrichr library Orphanet Augmented 2021
Set type: genes associated with a disease
Resource: http://www.orphadata.org/

Genes (102):
- SMPDL3A (sphingomyelin phosphodiesterase acid like 3A)
- GBA1 (glucosylceramidase beta 1)
- STARD13 (StAR related lipid transfer domain containing 13)
- TMEM51 (transmembrane protein 51)
- SPATA20 (spermatogenesis associated 20)
- GNS (glucosamine (N-acetyl)-6-sulfatase)
- P4HB (prolyl 4-hydroxylase subunit beta)
- MAN1B1 (mannosidase alpha class 1B member 1)
- CD63 (CD63 molecule)
- RHBDF1 (rhomboid 5 homolog 1)
- CD59 (CD59 molecule (CD59 blood group))
- ADAM9 (ADAM metallopeptidase domain 9)
- LAMB2 (laminin subunit beta 2)
- RHOC (ras homolog family member C)
- PEA15 (proliferation and apoptosis adaptor protein 15)
- SH3BP4 (SH3 domain binding protein 4)
- SEPTIN10 (septin 10)
- NCSTN (nicastrin)
- CTNND1 (catenin delta 1)
- MYOF (myoferlin)
- HDLBP (high density lipoprotein binding protein)
- SDSL (serine dehydratase like)
- SEMA3C (semaphorin 3C)
- PMP22 (peripheral myelin protein 22)
- CUEDC1 (CUE domain containing 1)
- GRINA (glutamate ionotropic receptor NMDA type subunit associated protein 1)
- EPHX1 (epoxide hydrolase 1)
- HEXB (hexosaminidase subunit beta)
- ADAM15 (ADAM metallopeptidase domain 15)
- LAMP2 (lysosome associated membrane protein 2)
- FAM20C (FAM20C golgi associated secretory pathway kinase)
- VAT1 (vesicle amine transport 1)
- HYAL2 (hyaluronidase 2)
- WFS1 (wolframin ER transmembrane glycoprotein)
- CKAP4 (cytoskeleton associated protein 4)
- PLXNB2 (plexin B2)
- NAGLU (N-acetyl-alpha-glucosaminidase)
- EXT2 (exostosin glycosyltransferase 2)
- KDELR2 (KDEL endoplasmic reticulum protein retention receptor 2)
- SMPD1 (sphingomyelin phosphodiesterase 1)
- NIBAN2 (niban apoptosis regulator 2)
- RRBP1 (ribosome binding protein 1)
- ATP6AP1 (ATPase H+ transporting accessory protein 1)
- COPG1 (coat protein complex I subunit gamma 1)
- ATRN (attractin)
- ACP2 (acid phosphatase 2, lysosomal)
- MPZL1 (myelin protein zero like 1)
- SH3PXD2B (SH3 and PX domains 2B)
- TNFAIP1 (TNF alpha induced protein 1)
- IL17RC (interleukin 17 receptor C)
- LAMP1 (lysosome associated membrane protein 1)
- SNX33 (sorting nexin 33)
- PTTG1IP (PTTG1 interacting protein)
- RETSAT (retinol saturase)
- CYFIP1 (cytoplasmic FMR1 interacting protein 1)
- OS9 (OS9 endoplasmic reticulum lectin)
- SEC61A1 (SEC61 translocon subunit alpha 1)
- PLOD3 (procollagen-lysine,2-oxoglutarate 5-dioxygenase 3)
- CTSL (cathepsin L)
- CD276 (CD276 molecule)
- COPS7A (COP9 signalosome subunit 7A)
- PLBD2 (phospholipase B domain containing 2)
- PIGT (phosphatidylinositol glycan anchor biosynthesis class T)
- CTSB (cathepsin B)
- RAPH1 (Ras association (RalGDS/AF-6) and pleckstrin homology domains 1)
- VAMP3 (vesicle associated membrane protein 3)
- PVR (PVR cell adhesion molecule)
- WLS (Wnt ligand secretion mediator)
- ANXA5 (annexin A5)
- TMED10 (transmembrane p24 trafficking protein 10)
- IL13RA1 (interleukin 13 receptor subunit alpha 1)
- NDST1 (N-deacetylase and N-sulfotransferase 1)
- NECTIN2 (nectin cell adhesion molecule 2)
- PSAP (prosaposin)
- FAM114A1 (family with sequence similarity 114 member A1)
- CTNNA1 (catenin alpha 1)
- PLOD1 (procollagen-lysine,2-oxoglutarate 5-dioxygenase 1)
- PLD3 (phospholipase D family member 3)
- RUSC2 (RUN and SH3 domain containing 2)
- SCARB2 (scavenger receptor class B member 2)
- QSOX1 (quiescin sulfhydryl oxidase 1)
- SPR (sepiapterin reductase)
- LAPTM4A (lysosomal protein transmembrane 4 alpha)
- FKBP9 (FKBP prolyl isomerase 9)
- NFE2L1 (NFE2 like bZIP transcription factor 1)
- PXDC1 (PX domain containing 1)
- SLC39A7 (solute carrier family 39 member 7)
- GLMP (glycosylated lysosomal membrane protein)
- GPR107 (G protein-coupled receptor 107)
- SQSTM1 (sequestosome 1)
- ABHD12 (abhydrolase domain containing 12, lysophospholipase)
- HTRA1 (HtrA serine peptidase 1)
- EPAS1 (endothelial PAS domain protein 1)
- ITGB5 (integrin subunit beta 5)
- CD151 (CD151 molecule (Raph blood group))
- GRN (granulin precursor)
- ITGAV (integrin subunit alpha V)
- TIMP2 (TIMP metallopeptidase inhibitor 2)
- CTSD (cathepsin D)
- APLP2 (amyloid beta precursor like protein 2)
- PPIC (peptidylprolyl isomerase C)
- SIL1 (SIL1 nucleotide exchange factor)

Set: Gaucher disease type 1 ORPHA:77259
